S-adenosylmethionine-dependent methyltransferase activity
Sus scrofa, Gene Ontology annotations

Catalysis of the transfer of a methyl group from S-adenosyl-L-methionine to a substrate.

Identifier: GO:0008757
Synonyms: S-adenosyl methionine-dependent methyltransferase activity; SAM-dependent methyltransferase activity
Parent terms: is a methyltransferase activity
Child terms with annotated genes: phosphatidyl-N-methylethanolamine N-methyltransferase activity (1); DNA (cytosine-5-)-methyltransferase activity (3); diphthine synthase activity (1); phenylethanolamine N-methyltransferase activity (1); phosphatidylethanolamine N-methyltransferase activity (1); protein C-terminal S-isoprenylcysteine carboxyl O-methyltransferase activity (1); protein-L-isoaspartate (D-aspartate) O-methyltransferase activity (3); thioether S-methyltransferase activity (1); nicotinamide N-methyltransferase activity (1); thiopurine S-methyltransferase activity (1); mRNA methyltransferase activity (12); rRNA methyltransferase activity (23); protein-glutamate O-methyltransferase activity (1); site-specific DNA-methyltransferase (adenine-specific) activity (2); polyprenyldihydroxybenzoate methyltransferase activity (1); catechol O-methyltransferase activity (2); arginine N-methyltransferase activity (13); lysine N-methyltransferase activity (57); tRNA (guanine) methyltransferase activity (11); tRNA (adenine) methyltransferase activity (4); tRNA (cytidine) methyltransferase activity (10); acetylserotonin O-methyltransferase activity (1); glycine N-methyltransferase activity (1); protein-L-histidine N-tele-methyltransferase activity (2); protein C-terminal leucine carboxyl O-methyltransferase activity (6); thiol S-methyltransferase activity (1); tRNA (uracil(54)-C5)-methyltransferase activity, S-adenosyl methionine-dependent (2); guanidinoacetate N-methyltransferase activity (1); carnosine N-methyltransferase activity (1); amine N-methyltransferase activity (1); arsenite methyltransferase activity (2); protein-glutamine N-methyltransferase activity (4); histamine N-methyltransferase activity (1); 3-demethylubiquinol 3-O-methyltransferase activity (1); RNA cap trimethylguanosine synthase activity (1); N-terminal protein N-methyltransferase activity (2); protein-cysteine methyltransferase activity (2); protein-L-histidine N-pros-methyltransferase activity (2); diphthine methyl ester synthase activity (1)
Aspect: molecular function
Evidence codes: IBA biological aspect of ancestor; IEA electronic annotation

Genes annotated directly (2):
- COMTD1 (catechol-O-methyltransferase domain containing 1): enables, IBA
- HEMK2 (HemK methyltransferase 2, ETF1 glutamine and histone H4 lysine): enables, IBA

Genes annotated directly: enables, IEA (32):
A0A287A0X8, ALKBH8, BUD23, CARNMT1, COQ5, DCPH1, EEF1AKMT1, EEF1AKMT4, FTSJ1, HEMK1, INMT, LOC100520426, LOC100626661, LOC110255326, METTL14, METTL2A, METTL4, METTL5, METTL8, NDUFAF5, NNMT, NOP2, NSUN3, NSUN4, PEMT,
PRMT7, TMT1A, TMT1B, TPMT, TRMT11, TRMT9B, ZCCHC4

Further genes annotated to more specific terms (129):
- A0A5G2QJQ4
- ANTKMT (adenine nucleotide translocase lysine methyltransferase)
- AS3MT (arsenite methyltransferase)
- ASH1L (ASH1 like histone lysine methyltransferase)
- ATPSCKMT (ATP synthase c subunit lysine N-methyltransferase)
- CAMKMT (calmodulin-lysine N-methyltransferase)
- CARM1 (coactivator associated arginine methyltransferase 1)
- COMT (catechol-O-methyltransferase)
- COQ3 (coenzyme Q3, methyltransferase)
- CSKMT (citrate synthase lysine methyltransferase)
- DIMT1 (DIM1 rRNA methyltransferase and ribosome maturation factor)
- DNMT1 (DNA methyltransferase 1)
- DNMT3A (DNA methyltransferase 3 alpha)
- DNMT3B (DNA methyltransferase 3 beta)
- DOT1L (DOT1 like histone lysine methyltransferase)
- DPH5 (diphthamide biosynthesis 5)
- EEF1AKMT2 (EEF1A lysine methyltransferase 2)
- EEF1AKMT3 (EEF1A lysine methyltransferase 3)
- EEF2KMT (eukaryotic elongation factor 2 lysine methyltransferase)
- EHMT1 (euchromatic histone lysine methyltransferase 1)
- EHMT2 (euchromatic histone lysine methyltransferase 2)
- EMG1 (EMG1 N1-specific pseudouridine methyltransferase)
- ETFBKMT (electron transfer flavoprotein subunit beta lysine methyltransferase)
- EZH1 (enhancer of zeste 1 polycomb repressive complex 2 subunit)
- EZH2 (enhancer of zeste 2 polycomb repressive complex 2 subunit)
- FBL (fibrillarin)
- FBLL1 (fibrillarin like rRNA 2'-O-methyltransferase 1)
- FBXO11 (F-box protein 11)
- FDXACB1 (ferredoxin-fold anticodon binding domain containing 1)
- FTSJ3 (FtsJ RNA 2'-O-methyltransferase 3)
- GAMT (guanidinoacetate N-methyltransferase)
- GNMT (glycine N-methyltransferase)
- HNMT (histamine N-methyltransferase)
- HPD (4-hydroxyphenylpyruvate dioxygenase)
- ICMT (isoprenylcysteine carboxyl methyltransferase)
- JARID2 (jumonji and AT-rich interaction domain containing 2)
- KMT2A (lysine methyltransferase 2A)
- KMT2B (lysine methyltransferase 2B)
- KMT2C (lysine methyltransferase 2C)
- KMT5A (lysine methyltransferase 5A)
- KMT5B (lysine methyltransferase 5B)
- KMT5C (lysine methyltransferase 5C)
- LOC100514009 (histone-lysine N-methyltransferase SETMAR)
- LOC100625764 (leucine carboxyl methyltransferase 1-like)
- LOC100739557 (leucine carboxyl methyltransferase 1)
- LOC106509183 (histone-arginine methyltransferase CARM1-like)
- LOC110255302 (putative leucine carboxyl methyltransferase 1)
- LOC110258194 (acetylserotonin O-methyltransferase)
- METTL1 (methyltransferase 1, tRNA methylguanosine)
- METTL13 (methyltransferase 13, eEF1A N-terminus and K55)
- METTL15 (methyltransferase like 15)
- METTL16 (methyltransferase 16, RNA N6-adenosine)
- METTL18 (methyltransferase 18, RPL3 N3(tau)-histidine)
- METTL21A (methyltransferase 21A, HSPA lysine)
- METTL21C (methyltransferase 21C, AARS1 lysine)
- METTL22 (methyltransferase 22, Kin17 lysine)
- METTL23 (methyltransferase like 23)
- METTL25B (methyltransferase like 25B)
- METTL3 (methyltransferase 3, N6-adenosine-methyltransferase complex catalytic subunit)
- METTL6 (methyltransferase 6, tRNA N3-cytidine)
- METTL9 (methyltransferase 9, His-X-His N1(pi)-histidine)
- MRM2 (mitochondrial rRNA methyltransferase 2)
- MRM3 (mitochondrial rRNA methyltransferase 3)
- NDUFAF7 (NADH:ubiquinone oxidoreductase complex assembly factor 7)
- NSD1 (nuclear receptor binding SET domain protein 1)
- NSD2 (nuclear receptor binding SET domain protein 2)
- NSD3 (nuclear receptor binding SET domain protein 3)
- NSUN2 (NOP2/Sun RNA methyltransferase 2)
- NSUN5 (NOP2/Sun RNA methyltransferase 5)
- NSUN6 (NOP2/Sun RNA methyltransferase 6)
- NTMT1 (N-terminal Xaa-Pro-Lys N-methyltransferase 1)
- NTMT2 (N-terminal Xaa-Pro-Lys N-methyltransferase 2)
- PCIF1 (phosphorylated CTD interacting factor 1)
- PCMT1 (protein-L-isoaspartate (D-aspartate) O-methyltransferase)
- PCMTD1 (protein-L-isoaspartate (D-aspartate) O-methyltransferase domain containing 1)
- PCMTD2 (protein-L-isoaspartate (D-aspartate) O-methyltransferase domain containing 2)
- PNMT (phenylethanolamine N-methyltransferase)
- PRDM16 (PR/SET domain 16)
- PRDM2 (PR/SET domain 2)
- PRDM6 (PR/SET domain 6)
- PRDM7 (PR/SET domain 7)
- PRDM8 (PR/SET domain 8)
- PRMT1 (protein arginine methyltransferase 1)
- PRMT2 (protein arginine methyltransferase 2)
- PRMT3 (protein arginine methyltransferase 3)
- PRMT5 (protein arginine methyltransferase 5)
- PRMT6 (protein arginine methyltransferase 6)
- PRMT8 (protein arginine methyltransferase 8)
- PRMT9 (protein arginine methyltransferase 9)
- RNMT (RNA guanine-7 methyltransferase)
- RRP8 (ribosomal RNA processing 8)
- SETBP1 (SET binding protein 1)
- SETD1A (SET domain containing 1A, histone lysine methyltransferase)
- SETD1B (SET domain containing 1B, histone lysine methyltransferase)
- SETD2 (SET domain containing 2, histone lysine methyltransferase)
- SETD3 (SET domain containing 3, actin N3(tau)-histidine methyltransferase)
- SETD4 (SET domain containing 4)
- SETD5 (SET domain containing 5)
- SETD6 (SET domain containing 6, protein lysine methyltransferase)
- SETD7 (SET domain containing 7, histone lysine methyltransferase)
- SETDB1 (SET domain bifurcated histone lysine methyltransferase 1)
- SETDB2 (SET domain bifurcated histone lysine methyltransferase 2)
- SMYD1 (SET and MYND domain containing 1)
- SMYD2 (SET and MYND domain containing 2)
- SMYD3 (SET and MYND domain containing 3)
- SMYD5 (SMYD family member 5)
- SUV39H1 (SUV39H1 histone lysine methyltransferase)
- SUV39H2 (SUV39H2 histone lysine methyltransferase)
- TARBP1 (TAR (HIV-1) RNA binding protein 1)
- TFB1M (transcription factor B1, mitochondrial)
- TFB2M (transcription factor B2, mitochondrial)
- TGS1 (trimethylguanosine synthase 1)
- THUMPD3 (THUMP domain containing 3)
- TOMT (transmembrane O-methyltransferase)
- TP53BP1 (tumor protein p53 binding protein 1)
- TRDMT1 (tRNA aspartic acid methyltransferase 1)
- TRMT1 (tRNA methyltransferase 1)
- TRMT10A (tRNA methyltransferase 10A)
- TRMT10B (tRNA methyltransferase 10B)
- TRMT10C (tRNA methyltransferase 10C, mitochondrial RNase P subunit)
- TRMT13 (tRNA methyltransferase 13 homolog)
- TRMT1L (tRNA methyltransferase 1 like)
- TRMT2A (tRNA methyltransferase 2 homolog A)
- TRMT2B (tRNA methyltransferase 2 homolog B)
- TRMT5 (tRNA methyltransferase 5)
- TRMT61A (tRNA methyltransferase 61A)
- TRMT61B (tRNA methyltransferase 61B)
- VCPKMT (valosin containing protein lysine methyltransferase)
- ZNF605 (zinc finger protein 605)
